Organism: Homo sapiens
Source: ChEA3, ARCHS4 co-expression library
Content: the 300 genes whose expression follows the factor's most closely across public RNA-seq samples

Co-expressed genes (300):
NLRP11, TAC4, SPATA2P1, CCT7P2, GABRB2, FOXI2, KASH5, MARCHF3, FOXG1, SLC1A3, FAM180B, CDO1, FAM27D1, FEZ1, PPP1R1C, GPM6B, KCNK10, CKB, MOXD1, ATP1B2, SHISAL2A, TTYH1, DGKA, CNN3, LY6G6E,
ANKLE1, TREML2, FAM181A, PSRC1, SYT11, TSPAN3, KLHL32, MAGED4B, LIX1, TNFRSF13C, RPL23AP35, GSX2, FBXL2, ADGRV1, SSX7, DTNA, FXYD6, GLI3, MAPK4, SCD5, HMGCS1, FABP7, ELOVL2, PMP2, PHEX,
CREB5, TFAP4, SPATA6, LHFPL5, IGHV3-30-2, BEST1, KRTAP10-10, KCNN3, POU3F3, ASTN1, MT3, MAGED1, BAALC, PTPRZ1, CLU, NLRP9, MLC1, GDF9, NLRP13, VIP, IGHVIII-67-3, RPS6KL1, FAM27E4, RD3, HS6ST2,
DOK5, NLRP4, NMRK1, PCYT1B, PNMA2, TUBB8B, TUBB7P, TPRXL, ACTL8, ACCSL, PHYHIPL, TUBB2B, SLCO1C1, WEE2, MAPK10, PON2, CTNNA2, SNCAIP, KCND2, OR4K12P, ASB18, TUBB8P9, NFIA, KPNA7, ZNF840P,
MAGED4, LRRC74B, TRIM77, FUT9, PNMA1, ELOCP15, ELOCP8, EXOC3L4, ARNT2, CDK15, RTN3, TUBB8P7, NPAS3, MTCYBP15, LHFPL6, TUBB2A, TPST1, POU1F1, ADRB3, DCAKD, EBLN1, NKAIN3, WNT7A, LRRC3B, CTNND2,
ZP4, PSPHP1, OR5BM1P, HNRNPA1P8, TUBA1A, BTBD17, FAM171B, TUBBP5, ZP2, OOSP2, FAM107A, GLP1R, BEGAIN, OLIG2, OOEP, TUBB8P10, APBB2, RUNDC3B, FAM181B, CCN5, CDH2, PLPP3, NTRK2, IGSF11, ZAR1L,
CXCL14, PADI6, STOX2, AQP4, YWHAQ, OTX2, NUP98, CADM1, THAP12P9, PRDM6, DGKB, ARL10, WSB1, TSPAN5, MPPED2, CRB1, NCAN, CFAP58, SOX1, PJA1, KIF1B, NAV1, APC, CNTFR, CDH26,
PRADC1P1, GPM6BP3, PKNOX1, SALL1, SCRG1, BTG4, RPL12, PSD2, BCL2L10, ATP6V0E2, DPYSL5, BCHE, SEPTIN11, JAM2, SOX9, CBX5, CHST10, KHDRBS2, WSCD1, RPA3, WDR47, DNER, TMEM178B, ENHO, CST3,
PLEKHG1, IZUMO1R, SLITRK2, TUBG2, IGHEP1, ADCYAP1R1, ATP1A2, FAM13A, MMD2, SERF1A, GDF1, PREX2, RFX4, NDRG2, FAM220A, PCP4L1, CHD7, EIF4A3P1, NCAPD2P1, MOB3B, SALL3, GPX6, ILDR2, KCNJ10, HNRNPA3P1,
ZNF280D, SCHIP1, PTCHD1, TUBB8, MAGED2, ADGRB3, DPPA3, RGR, TMEM47, HEY1, SFXN5, DPP6, TUBB8P4, GPRC5B, LY6H, CRMP1, TSPAN31, AVIL, TRIM77BP, USP11, LSAMP, SYT2, GPR37L1, DCLK2, OFD1P15Y,
NTRK3, OR8G5, BOD1, DLX1, ALDH6A1, TRIM9, FZD3, VEPH1, HTR5A, SLC25A18, MAP2, GPR37, BMP15, TCF4, HPF1, TRIM2, VAX1, FAM27E2, FIGLA, IFT81, PABPC1L2A, PPP2R2B, LCN9, OLFM2, UNC13C,
PRDM16, SLC44A5, PFN2, MTND4P27, MTND3P13, LASP1NB, MSMO1, BCAN, IQCK, SLC6A1, DPPA5, KLF2P4, MTND1P35, GSTA4, MTCYBP13, CORO2B, CES5AP1, TAFA5, PDE8B, PTN, NXPH2, NUDT11, NAP1L3, REC114, LRRTM2

Transcription factor: NR2E1 (nuclear receptor subfamily 2 group E member 1)
